Curated Gene Ontology annotations of one organism
Evidence codes: EXP inferred from experiment; IDA direct assay; IGI genetic interaction; ISS sequence or structural similarity

RNA endonuclease activity (molecular function, GO:0004521)
- Q9NDV2 (Ribonuclease kappa-A): enables, ISS
- Q7Z0Q2 (Ribonuclease kappa-B): enables, ISS

alcohol dehydrogenase (NAD+) activity (molecular function, GO:0004022)
- ADH2 (Alcohol dehydrogenase 2): enables, IDA PMID:20194815
- ADH1 (Alcohol dehydrogenase 1): enables, IDA PMID:20194815

coreceptor activity (molecular function, GO:0015026)
- OR83B (Odorant receptor): enables, IGI with FB:FBgn0037324 PMID:26416146

glucose-6-phosphate dehydrogenase activity (molecular function, GO:0004345)
- ZW (Glucose-6-phosphate 1-dehydrogenase): enables, ISS

cytoplasm (cellular component, GO:0005737)
- RpS21 (Small ribosomal subunit protein eS21): located in, ISS

nucleus (cellular component, GO:0005634)
- SXL (Sex-lethal homolog): located in, EXP PMID:9502730

rough endoplasmic reticulum (cellular component, GO:0005791)
- RpS21: located in, ISS

NADP+ metabolic process (biological process, GO:0006739)
- ZW: involved in, ISS

detection of chemical stimulus involved in sensory perception of smell (biological process, GO:0050911)
- OR83B: involved in, IGI with FB:FBgn0037324 PMID:26416146

glucose 6-phosphate metabolic process (biological process, GO:0051156)
- ZW: involved in, ISS

Organism: Ceratitis capitata
